# CCL22

Organism: Homo sapiens
Source: Enrichr library BioPlex 2017
Set type: proteins that physically interact with the named protein or belong to its complex
Resource: http://bioplex.hms.harvard.edu/

Genes (27):
- ZNG1A (Zn regulated GTPase metalloprotein activator 1A)
- TUBB3 (tubulin beta 3 class III)
- LNPEP (leucyl and cystinyl aminopeptidase)
- HSPA12A (heat shock protein family A (Hsp70) member 12A)
- TAB1 (TGF-beta activated kinase 1 (MAP3K7) binding protein 1)
- CHD1L (chromodomain helicase DNA binding protein 1 like)
- PLXNA2 (plexin A2)
- EEF1A1 (eukaryotic translation elongation factor 1 alpha 1)
- SEPHS2 (selenophosphate synthetase 2)
- EME1 (essential meiotic structure-specific endonuclease 1)
- SIRAL1 (SIR2 antiphage like 1)
- PDIA5 (protein disulfide isomerase family A member 5)
- PPM1A (protein phosphatase, Mg2+/Mn2+ dependent 1A)
- DSTYK (dual serine/threonine and tyrosine protein kinase)
- ITPA (inosine triphosphatase)
- RAD51D (RAD51 paralog D)
- ITGA8 (integrin subunit alpha 8)
- OAF (out at first homolog)
- LONRF2 (LON peptidase N-terminal domain and ring finger 2)
- YTHDF1 (YTH N6-methyladenosine RNA binding protein F1)
- CD109 (CD109 molecule)
- CNTNAP3B (contactin associated protein family member 3B)
- GLS (glutaminase)
- DPP8 (dipeptidyl peptidase 8)
- KDM4A (lysine demethylase 4A)
- PRUNE1 (prune exopolyphosphatase 1)
- PITRM1 (pitrilysin metallopeptidase 1)
